Gene set: PE(20:4(8Z,11Z,14Z,17Z)/20:4(5Z,8Z,11Z,14Z))
Species: Homo sapiens
Database: Harmonizome dataset HMDB Metabolites of Enzymes
Link: http://www.hmdb.ca/metabolites/HMDB09432
Set type: metabolite
Association: protein-metabolite associations by manual literature curation
Measurement: association by literature curation

Genes (42):
- ABHD4 (abhydrolase domain containing 4, N-acyl phospholipase B)
- ATP10A (ATPase phospholipid transporting 10A (putative))
- ATP10B (ATPase phospholipid transporting 10B (putative))
- ATP10D (ATPase phospholipid transporting 10D (putative))
- ATP11A (ATPase phospholipid transporting 11A)
- ATP11B (ATPase phospholipid transporting 11B (putative))
- ATP11C (ATPase phospholipid transporting 11C (ATP11C blood group))
- ATP8A1 (ATPase phospholipid transporting 8A1)
- ATP8A2 (ATPase phospholipid transporting 8A2)
- ATP8B1 (ATPase phospholipid transporting 8B1)
- ATP8B2 (ATPase phospholipid transporting 8B2)
- ATP8B3 (ATPase phospholipid transporting 8B3)
- ATP8B4 (ATPase phospholipid transporting 8B4 (putative))
- ATP9A (ATPase phospholipid transporting 9A)
- CEPT1 (choline/ethanolamine phosphotransferase 1)
- NAPEPLD (N-acyl phosphatidylethanolamine phospholipase D)
- PEBP1 (phosphatidylethanolamine binding protein 1)
- PEBP4 (phosphatidylethanolamine binding protein 4)
- PEMT (phosphatidylethanolamine N-methyltransferase)
- PISD (phosphatidylserine decarboxylase)
- PLA2G10 (phospholipase A2 group X)
- PLA2G12B (phospholipase A2 group XIIB)
- PLA2G1B (phospholipase A2 group IB)
- PLA2G2D (phospholipase A2 group IID)
- PLA2G2E (phospholipase A2 group IIE)
- PLA2G2F (phospholipase A2 group IIF)
- PLA2G3 (phospholipase A2 group III)
- PLA2G4A (phospholipase A2 group IVA)
- PLA2G4B (phospholipase A2 group IVB)
- PLA2G5 (phospholipase A2 group V)
- PLA2G6 (phospholipase A2 group VI)
- PLD1 (phospholipase D1)
- PLD2 (phospholipase D2)
- PLD3 (phospholipase D family member 3)
- PLD4 (phospholipase D family member 4)
- PLSCR1 (phospholipid scramblase 1)
- PLSCR2 (phospholipid scramblase 2)
- PLSCR3 (phospholipid scramblase 3)
- PLSCR4 (phospholipid scramblase 4)
- PLSCR5 (phospholipid scramblase family member 5)
- PLTP (phospholipid transfer protein)
- SELENOI (selenoprotein I)
